# embryonic neurocranium morphogenesis (GO:0048702)

Organism: Danio rerio
Source: FishEnrichr library GO Biological Process 2018
Set type: genes annotated to a Gene Ontology biological process

Genes (22):
rbm24a, ahsa1a, sec23b, prdm1a, prdm16, shha, fgf3, rbm24b, smo, gata3, wnt9a, ndnf, shhb, pdgfra, pdgfrb, mecom, irf6, prdm5, sec23a, fgf8a, scfd1, med12
